Organism: Homo sapiens
Source: miEAA, miRTarBase mature

microRNAs (1):
- hsa-miR-326

microRNA set: CCDC12
